Gene set: Hairy cell leukemia
Species: Homo sapiens
Database: Enrichr library Rare Diseases GeneRIF ARCHS4 Predictions
Set type: genes associated with a disease
Resource: https://www.ncbi.nlm.nih.gov/gene/about-generif

Genes (200):
AC013264.1, ACAP1, ADAM8, ADCY7, ADGRE2, ADGRE5, AKNA, ALOX5, AOAH, APBB1IP, APOL6, ARAP1, ARHGAP25, ARHGAP27, ARHGAP30, ARHGAP4, ARHGAP45, ARHGAP9, ARHGEF1, ARHGEF2, ARRB2, ATP2A3, BLK, BTG1, BTN3A1,
CARD11, CARMIL2, CCDC69, CCDC88B, CD19, CD37, CD48, CD53, CD79A, CDC42SE1, CORO1A, COTL1, CRTC2, CSF2RB, CSK, CTB-133G6.1, CTSS, CYLD, CYTH1, CYTH4, DENND1C, DENND4B, DOCK10, DOCK2, DOCK8,
DOK3, EHBP1L1, ELF4, ETS1, EVI2B, FAM53B, FBRS, FCMR, FGD2, FGR, FMNL1, FNBP1, GBP2, GMIP, GNAI2, GPSM3, GRK2, GRK6, HCK, HCLS1, HLA-A, HLA-B, HLA-E, HVCN1, IFI16,
IKZF1, IKZF3, IL10RA, IL16, IL17RA, IL21R, IL4R, IRF1, ISG20, ITGAL, JAK3, KIAA0040, KLF13, LAPTM5, LCP1, LCP2, LILRB1, LILRB2, LILRB3, LIMD2, LITAF, LPXN, LRCH4, LSP1, LY75,
LYN, MAP4K1, MCL1, MOB3A, MPEG1, MSN, MX2, MYO1F, MYO1G, MYO9B, NBEAL2, NCF1, NCF1B, NCF1C, NCF2, NCKAP1L, NLRC5, NOD2, OAS2, PACS1, PARP14, PARVG, PAX5, PIK3AP1, PIK3CD,
PIK3CG, PIK3R5, PLCB2, PLEKHA2, PPM1M, PPP1R16B, PPP1R18, PRKCD, PRKCH, PSD4, PTK2B, PTPN6, PTPRC, RAC2, RAPGEF1, RASAL3, RASGRP2, RASSF2, RASSF5, RCSD1, RELB, RELT, RFTN1, RHOG, RIN3,
RIPOR2, RPS6KA1, RUNX3, SASH3, SELPLG, SH3BP1, SIPA1, SLC12A6, SMAP2, SP100, SP110, SP140, SSH2, STAT5B, STAT6, STK10, STK4, STX11, SUN2, SYK, SYNE3, TAGAP, TAP1, TBC1D10C, TCIRG1,
TEP1, TFEB, THEMIS2, TLN1, TLR9, TMC6, TMC8, TNFAIP8, TNFRSF14, TNFRSF1B, TNIP1, TRAF1, TRAF3IP3, TRANK1, TRAPPC10, TRIM22, TRIM25, TYK2, UBALD2, VASP, VSIR, WAS, WDFY4, WIPF1, XPO6
